Phenotype: mitochondrial cloud
Species: Drosophila melanogaster
Database: FlyBase phenotype annotations (phenotypic class, or the anatomical structure affected)

Genes whose perturbation gives this phenotype (2):
- Khc (Kinesin heavy chain): Khc<27> (germline clone) PMID:16887820
- milt (milton): milt<EY01559> (germline clone) PMID:16887820; milt<92> (germline clone) PMID:16887820; milt<k14514b> (germline clone) PMID:16887820; 1 more
